# positive regulation of macrophage chemotaxis

Organism: Bos taurus
Source: Gene Ontology annotations
Aspect: biological process
Evidence codes: IBA biological aspect of ancestor; IEA electronic annotation; ISS sequence or structural similarity

Any process that increases the rate, frequency or extent of macrophage chemotaxis. Macrophage chemotaxis is the movement of a macrophage in response to an external stimulus.

Genes annotated directly (4):
- MSTN (myostatin): involved in, ISS; IEA
- CXCL17 (C-X-C motif chemokine ligand 17): involved in, ISS; IBA; IEA
- CMKLR1 (chemerin chemokine-like receptor 1): involved in, IBA; IEA
- CCL5 (C-C motif chemokine ligand 5): involved in, IEA

Identifier: GO:0010759
Parent terms: is a positive regulation of leukocyte chemotaxis; is a regulation of macrophage chemotaxis; is a regulation of granulocyte chemotaxis; is a positive regulation of macrophage migration
Regulates: positively regulates macrophage chemotaxis
